Gene list: Coronary Artery Disease
Species: Homo sapiens
Database: Harmonizome dataset DisGeNET Gene-Disease Associations
Description: Thickening and loss of elasticity of the CORONARY ARTERIES, leading to progressive arterial insufficiency (CORONARY DISEASE).. Pathological processes of CORONARY ARTERIES that may derive from a congenital abnormality, atherosclerotic, or non-atherosclerotic cause.|Narrowing of the coronary arteries due to fatty deposits inside the arterial walls.|An imbalance between myocardial functional requirements and the capacity of the CORONARY VESSELS to supply sufficient blood flow. It is a form of MYOCARDIAL ISCHEMIA (insufficient blood supply to the heart muscle) caused by a decreased capacity of the coronary vessels. (Experimental Factor Ontology, EFO_0000378)
Link: https://www.disgenet.org/browser/0/1/0/C1834750
Set type: disease
Association: gene-disease associations curated from genetic association studies
Measurement: genetic association by data aggregation from genome-wide association and other genetic association studies

Genes (1541):
CLEC1B RASGEF1B NR1H3 MLKL MOK CD68 TLR1 FEN1 KDELR2 SLC25A1 CES1 MACIR CTRL TENT4A PKP2 HSPA14 NEK9 SMG6 SOAT1 HPSE2 MTARC2 MPHOSPH6 APC DEFA3 SVEP1
NTF3 CAMTA1 MMP3 UGT1A1 IFNGR2 OR10A4 SLC2A4 POU2F3 MMP12 BID GOLGA4 MAP1S ABCA1 SIRT5 EGR3 CBLIF SHROOM3 IFNG TNFSF15 INSIG2 ARHGAP31 HSPB2 SETD2 CAV2 C5AR1
FGD6 FASLG HGFAC CP SPAG11A CYP2C19 MPRIP EFNA5 SOD3 CORO6 S100A1 SNRNP70 ARSA SELENOS THAP5 FGF21 MAG NXT1 SRFBP1 TADA1 CMTM5 RNF39 MFRP SLC2A9 TSPAN14
ARMH1 ECE1 PSRC1 IL5 ZGLP1 RNLS BDKRB1 MVK HPSE PTPN22 SCD AP2A2 ESR2 DYM ERCC5 CASZ1 FER TRPC3 IRF6 CXCR1 INS REM1 DDAH2 ATXN2L BMPR1A
ZNF484 KRT8 ATP1B1 C1QL3 NAMPT HLA-G IL24 IFNA13 VTN ACCS BSG PCNX3 HNRNPM MMD ENTREP1 MADD G6PD NPFFR2 C1S RENBP S1PR4 TRIM5 RNF19A C3 HDAC1
TRIM21 TNIP1 DFFA CASP3 TNFRSF11A IRF8 C5 CDH4 ADH1C MYB MEPE LPA CTSB CYP2B6 IL32 PIK3CA PHB1 PPARA SMAD1 EGR1 PPP3R1 GRIK4 ANGPTL3 TFAP2B FLNA
NAA25 GCLC TRPM3 FCGR2A UTS2 FADS3 TMEM54 CYP2R1 NAGLU NGF BCAS3 TBXA2R VEGFC MCF2L MSL2 PTAFR HEATR6 CHST9 CCND1 ST6GALNAC5 FADS2 TES STS ARHGEF7 OGG1
PCLAF RAMP2 CYP1A1 SMARCA4 MPZL2 FASTK CYP19A1 ATP2B1 PON3 PTK7 YWHAZ FADS1 POR RTCA VKORC1 METRNL TIMP2 NOS1AP MMP23B NUS1 ARHGAP42 SFRP5 MCIDAS ACSS2 CREG1
BMP7 CD19 CAPN3 AVP XRCC1 CBS IARS1 DLD KCNAB1 HLA-F ATF6 MYO1F DCLRE1C SPAG11B HPGDS GALNT2 FCGR1A FBF1 UNC5C HTRA1 AIDA CPE PDS5B TFPI ADIPOR2
CCL21 HSPB1 IL6R R3HDM2 PLA2G15 METRN SYK JCAD DPP4 CASP8 GPT DOCK7 KCNQ1 IRAK1 HSPB3 AHSA1 FCN1 IL16 FLAD1 SST CD80 LMOD1 TEK USP9Y ABCB5
TERT GGTLC1 ITGA1 CD69 HMGB2 QRICH1 TNNT1 AGT GSTT1 BRCA1 KLLN ARHGAP4 FSD1L ACE2 CA13 GLS HDAC9 DUOX2 AHSG ENG C3AR1 IGF2 GDF15 COL4A2 ASZ1
GAS6 SESN2 IRF1 SETD1B NFKB1 GPER1 RPH3A ADAM8 EBI3 BMAL1 KDM1A KCNK5 CHGA CTLA4 FHL5 COL14A1 THPO CDH2 ZFHX3 HHEX SERPINE1 VAMP3 HMGB1 TREM1 STAG1
HECTD4 NBEAL1 LGMN CPOX LCAT ORM2 PPIC SLC2A12 APOB TM7SF2 MEFV MTOR BMS1 BRINP3 CTH CXCL11 TNS1 CXCR3 F11 PCSK1 LAD1 ADAMTS5 ACR ACHE LAG3
NCAM1 SCAF11 ALOX15B VIP MMP13 ATG5 CASQ2 PDCD4 ADRB2 TLR7 ICAM1 HLA-DRB1 BECN1 ARHGEF2 EPRS1 SELENBP1 PHACTR1 TPTE2 VTA1 RNF213 COG2 NUCB2 LSAMP ARL15 ETS1
ARHGAP15 MFN2 PAPPA OLR1 VASH1 PTPN11 HNRNPUL1 CCR2 RRM1 DHX38 SLC6A4 TSLP TLL1 NADSYN1 RPSA RAMP3 GLUL HSD11B1 FGF19 COMP MMP2 HFE COL1A2 GPR162 CAV1
S100A12 ALDH2 ZNF652 FUT3 KCNH7 KIF2B REST EBP DOCK11 IL6ST GMCL2 SPP1 ZFPM2 ITGB2 IL17D SAA1 PLA2G1B C2 WNK1 KL ST8SIA4 APOD GSTM1 LDB2 PLXNA2
RETN ESYT3 SLC27A4 CXCL5 SETD7 SLC19A1 SELL ATAD1 NPR3 EARS2 AFG3L2 MDM4 ZPR1 CALM1 CRLF2 ZNF831 SLC35A1 CARF COG5 BRD4 SRC LCT IFNL3 MST1 GCK
PIK3CB PQBP1 LCE1A CRISPLD1 CST3 PLA2G2A THADA DNTT ADORA3 ARHGAP26 RIPK3 BACH2 LCK TCF7L2 CPB2 LTA4H ADAMTS1 XKR6 CFB RHOJ BDNF NBL1 LRRC3B POC1A SH2D1A
TRAF5 TUG1 IL1RN XPO5 DDIT3 ABCB1 CHD1L ROCK2 CD163 ELMO1 CYP27A1 AKT1 NLN F11R CALR ITSN1 GALNT4 ARIH1 SH2B3 CSF2 ZHX3 HSPA8 CYP3A4 PROM1 CD36
CETP TSPAN9 BCL2A1 NOX5 AR PEPD ARPP21 LMNA PSMD7 ACKR2 SLC5A2 IL2 F5 GGT1 GOSR2 MMP9 EDN1 PSMA6 S100A8 MEF2A RARRES2 NQO1 SLC2A6 WASF1 AICDA
GAL3ST1 SCARB1 STAT3 MRPL28 OGDH NTRK2 AGGF1 CWF19L2 TMEM132A P2RY1 APOL1 CENPO ACACB MTRR PTX3 C12orf43 CXCR6 TMSB4X ELL HBEGF NUMB IRS2 BSND ZAP70 BAX
ANXA1 PLA2G6 SORT1 CMA1 IRF2BP2 GHRL MTAP PNPLA2 FAAH NOTCH1 HMOX1 PTGS1 B4GALNT2 SUMO4 ITGAM SPZ1 CXCR4 LANCL1 FOXA3 ZNF606 KANK2 SLC22A3 DIO2 BCAR1 MAX
PPIG SMUG1 HIVEP2 NEU1 PNPLA3 DHX40 PPARG CA2 CASP1 MMP8 CNR1 GSK3B NCOA6 PLA2G2D GJA4 ANXA11 THRA MAP3K8 ANP32B CYP2C9 PON1 B3GAT1 SOX6 GATA4 UBC
PDGFD MYLIP SRY TXNIP SOD1 MFGE8 UMPS PITX2 AOC2 CYP2D6 STOML1 DKK3 NPR2 CTSS HRG SLCO1C1 SLC25A20 ADM TNFRSF4 SIRT1 IGFBP4 ISYNA1 F9 ABHD2 ZMYND11
CDH3 KDM3A GABPA LOC105371045 SCML4 AGTR2 ABCC6 MRTFA XPR1 MMP7 CYBB EBF1 SKIL TUBGCP2 NLRP12 WNT3 ACAT2 IL7 SPARC STK11 LCN2 PROCR PRKCD CCL19 TLR2
ADRB3 SRSF2 PGF ANXA5 ANKRD13B NRG1 MVD APOC3 SEMA5A MYDGF SERPINE2 F7 TRPS1 CACUL1 CYP2C8 LEPR HBG2 PRMT5 GLI3 TCP1 KDM5D RRP1B CXCL1 SUGP1 MTR
CD93 LRP6 ATXN2 TNFSF14 XRCC3 CPT1A TCF21 KDR TERF2 MPI EML1 TM6SF2 NPC1 TNNT2 ADRA2A CFAP97 DMPK C1QTNF9 HSPA2 FGD5 CALCA NDUFA12 IRF5 CORO1C STN1
DDAH1 IL9 TFEC IL6 CCM2 PIK3CG CD40 IL23A GZMB CXCL12 SLC33A1 TGFB1 FOXO3 IL22 ST3GAL4 MAFB PRB2 CCR7 SARS1 SERPINH1 PROC MAPK3 PMAIP1 AKR1A1 C1QTNF12
KCNMA1 BMP4 FKBP5 SOCS1 LEP F13A1 TLR3 SPESP1 UCP2 PYY PDLIM5 NT5E GSTP1 MT-CO2 CDKN2A PDGFA GNB3 MAPK8 N4BP2L2 NFKBIA OPA1 APOE VPS11 SENP1 GPX3
RPN1 ATXN3 ALCAM PALLD PRKCH GRAP2 AMH SERPINA3 MUSK TNFRSF1B GIGYF2 RSPH6A MAD1L1 VIM SOST TNFRSF1A ESR1 TRIB1 CALM3 UTS2B DCLK2 NR3C2 ZNF827 DAB1 IL18
GDF10 FSTL1 CD14 CNNM2 PLA2G10 THBS2 CHI3L1 MET BRAF BMP2 ABO ABRAXAS2 CYP4A11 SLCO6A1 BTBD8 CCDC97 TRPA1 FAT4 STARD7 THBS4 CAMP LDLR MC4R CSF1R THBS1
CCHCR1 FCGR3A PLG IGFBP3 CASP8AP2 CD59 ZC3HC1 IFNB1 PF4V1 SOAT2 ZBTB7C F10 IL12B RPA1 FBRSL1 RRAD NR3C1 MAPK1 CFTR SHOC1 SLC7A13 NOD1 RFX1 LIPA LMAN1
ANGPT2 VPS51 MYH11 S100A9 TMEM163 FURIN CD1A GUCY1A1 S100B YOD1 OGFOD1 PCSK9 B4GALNT1 C1QTNF3 ZNF217 PLEKHG1 HLA-E PARP12 DAGLB DEFA1 KCNE2 FBN2 NANOS3 IGFBP7 NHS
PLA2G4A BTN2A1 MLXIPL ERFE RGS5 CAP1 PLCL1 VWF SELENOI SRF CALCR MORF4L1 AMPD1 IL1B CCS NDST4 RTEL1 NME7 SELENOP CYP21A2 RNF13 HDLBP NPY APOC4 ADAR
RGN SIRT3 MTHFD1L GPIHBP1 TBX20 TNFRSF6B COL18A1 ADD1 KALRN NPPC TNNI3 LIPG ITLN1 TYMS KLF14 G3BP1 CORT SWAP70 RCBTB1 FAS PPIA GREM1 CYP7A1 GCG ASCC1
MYBPC3 CXCR2 ITGB3 CD46 ROS1 GOT1 DICER1 MAP3K7CL CDKN2B NOD2 BUD13 ABCC10 ERCC1 F8 SPG7 RRBP1 GPD1L HSPG2 LIPC TNFSF13 PSMD4 KCTD10 ATP4B ARHGEF26 CCL18
MYOCD CEL PLEKHA7 TFF1 CCN4 HP COMT SIPA1 B2M CD274 ACTG1 ANKS1A APH1B GCH1 DAB2IP IL37 ZC2HC1C SLC22A4 ALPL HAND2 VEGFA MICOS10-NBL1 AQP5 JPH3 AGXT2
GPX1 ALOX5 TBC1D9 LOX APOC1 TGFBI PRDM6 RAB37 FTO MSH2 EGFR IL15RA ATP6AP2 IRF2 CD28 MRPS6 NNMT CDKAL1 BDKRB2 FGG ARID4A CPN2 CD34 PLAU PARP1
SELE CX3CR1 SIX5 CHRNA3 INSR NOS2 IDO1 PCYT1A FST SOD2 BCL2 EXTL3 NLRP3 DUOX1 IL33R SACM1L P2RY12 ADTRP SLC17A5 IL17F INPP5K DBP CSK PRDM16 PLB1
ITGA2B ADA TNFAIP6 CNBP MTHFD2 CALCRL KIDINS220 SERPINA5 GFAP CIDEB SP6 BEST1 ALOX5AP CDH13 GC LBP SELPLG TERF1 MPO HLA-DQB1 KIF2C WNT3A CCDC92 ASXL1 ADIPOQ
BMPR2 COG6 KSR2 CKMT2 ANGPT1 BGLAP HAMP NCF2 EXOC3L2 APPL2 EBNA1BP2 FN1 CFH PPARGC1A CSF3 THBD HHIPL1 ITGA2 IL18R1 ABCG8 PLAT TNFRSF11B MBL2 DHX58 SRSF1
NPPB CYP17A1 EDNRA LOC102724560 PEAR1 ADAM17 MBD2 CCL5 AIMP2 F3 APLNR ST6GAL1 VAMP8 GALNT3 GRK4 CPNE3 MT-CO1 MGAM HLA-C SERPING1 RYR3 NRG4 MUC16 ANGPTL4 MT2A
CD40LG CDK18 ADAM10 HS3ST1 TRIB3 CPS1 PAX5 PLCG1 NOS1 NR1I2 RYR2 TIMP4 IGF2R ANGPTL2 FABP3 CYP11B2 PTGS2 OPN4 PCSK6 TOMM40 IL34 TGM2 APPL1 ALB FCGR2C
BCAP29 EGF FUS PRSS55 MMP1 RABEPK USF1 IRAG1 CXCL9 PKD1 NAT2 MAPK14 CCR5 CFDP1 SREBF1 FABP2 PTEN ACTB KLF4 ATR TFR2 POLDIP2 CCL4 MON2 DOK3
SCAI ADIPOR1 PLCG2 TDRKH SOCS3 GIP ANXA2 GCKR UBAP1 CHRNB4 LRG1 GLP2R WNT5A PRKX AS3MT CCL13 CHDH MSR1 PPP4C CYP4F2 UMOD CXCL10 APOA2 TBL1Y SELP
GPR149 TADA2A ESM1 JAK2 PAFAH2 SMPD1 SERPINA12 POSTN MAP1LC3A GGT7 TNC SH2B1 FETUB SRGN FCGR2B BMPR1B TNFSF10 IL15 BRAP ADRB1 SIRT6 ERLIN1 GP6 NEDD9 DRC3
PIK3C2A CYP2E1 SCN5A NOS3 NPC1L1 SCG2 DECR1 SLC2A1 IL17A ADAMTS7 IFNE GP1BA PPBP AOC3 SMAD2 APOA5 BCHE LAMP2 PTPN1 COX10 KLK1 ILK BTNL2 HPR IRF3
AGTR1 TGFBRAP1 ARL2BP CXCL16 HRH1 APOA4 MVP NPR1 TNFRSF13C TNF SFRP4 ANGPTL8 ABL2 DHCR7 CLOCK GSTA1 AGER HMGA1 ACADS IGF2BP1 BLTP3A FOXM1 TP53 PIK3CD CRK
FSD1 SLCO1B1 TENT5A CRYZ COX8A ALOX15 CRH BLVRA KAT2A CTSK CASR RAD51B IL33 TTR TBX5 TMEM106B INSRR MYO9B CCL17 KIAA1217 PTPRA ELOVL2 TP63 CCL11 BMP1
SLC52A2 NOA1 MCFD2 IL1R2 IRS1 IVL GGTLC3 OGN VLDLR UCP1 OXCT1 HSPA1B ARG1 ACE CD44 PLA2G5 ENHO NUCLEOLIN PADI4 MARK4 PRKAB1 LPAR1 IL4 ADRA2B SFTPD
EZH2 F12 SERPINF1 CYP2C18 WDR12 MAP1B TLR4 IL7R QRSL1 ABCG1 F2R ACP5 MRAS SERPINC1 GLP1R GATA2 INSIG1 HCAR2 NTN1 MTHFR CYP3A5 GMCL1 FBN1 ARHGEF12 TIMP1
ERCC2 HNF1A IL13 APCS NFE2L2 COX5A SULT1E1 PTGER2 CSF1 CTRB1 ABCG5 ADAMTS4 TUBB6 SERPINB2 TOR1A KLF2 MTTP CCN1 RPS3A ZNF410 CX3CL1 SEMA3F PRDM10 CXCL8 MARCHF1
SMAD3 C1QTNF1 F2 CTSG THSD7A MT-CYB SUSD2 RLN1 BCL3 CFD KLF15 GOLGA6A CR1 FCGR3B CAD ABCG2 TNFRSF9 EPO ADA2 RERE HSPA5 SERPINA2 MYD88 CAPG FOS
CRP ELAVL2 UBE2Z ANPEP POMC ADAMTS13 WASF2 CAMK2N1 SLC12A3 KCNJ13 GHSR HMGCR FNDC3B AP1S2 CYBA ACTA2 COL4A1 SREBF2 AMFR HSPD1 MGP KLF5 CNDP1 EPHX2 NPPA
OTC NES IGF1 CD86 TIAM1 CPQ CAT LTC4S ZNF335 PTPRC VCAM1 MIP IL27 ARRB2 FES APEX2 MIF BCL2L14 PRKAA1 HABP2 PLA2G7 LOC102724197 ADORA2A TRAF6 SOSTDC1
ACAT1 JMJD1C IL10 HGF RAPSN FOLH1 RASGRF2 LRP8 ARID5B DIO1 ALDH1B1 RBP4 TNFSF4 PON2 GAPDH MAT2A CCL2 FGFR4 F2RL3 IL17RA IL1A MCL1 GGCX PDE4D PTPRD
MTNR1A TNFAIP3 LPL FOXO1 LUM AHR ENPP1 CES2 EHBP1L1 VAT1 GCA GCLM CHIT1 PRKN PDGFRA LGALS3BP IGFBP1 TREML4 ACP1 FOXP3 FGB MARK2 MSRA CXCL6 ADH1B
IFNA1 STAT1 SI AKT2 PRORP MMRN1 PECAM1 RHOA VDR JUP PDE3B SUB1 CYP2J2 ZEB2 SIGLEC1 GSTM2 ACACA CALM2 FLOT2 LTBP1 NEXN PARL NDUFAB1 TNFSF11 NECTIN2
APEX1 GSTK1 KRT5 TLR8 KNG1 PTH C16orf82 HSPA1A HTRA2 FGF2 CD300LF NFKBIZ APOA1 FLT1 SIRT4 ACKR3 SLC26A4 INTS4 ADAMTSL4 EHD3 LGALS3 ILRUN S100A7 EHMT1 FABP4
FBXW7 C1QTNF5 LGALS2 MIA PPARD PLPP3 CELSR2 EIF4A3 HIF1A PLIN2 NOX4 GDF2 KIF6 MIA3 ATM SORBS3 PLEKHG5 COL3A1 CPA3 MAS1 LPCAT3 PRKAB2 CLU TBPL1 RTN4
MEGF8 LRP1 PSMD9 TGFBR2 IL1R1 PLTP OPRM1 PF4 HSPH1 UCP3 BRCA2 TMEM170A LTA ADAM33 MAP2K2 CRISP2 REN CACNA1C SHC1 C5AR2 ABCB6 ATPAF2 ZNF208 FLYWCH1 NUP210
CAPN10 ELANE AKAP13 MAST4 TCN2 SHBG SUV39H1 SPAAR CPA4 SPOCK1 PRKCE ASGR1 BHMT APOM IL23R APLN
